# abnormal malleus head morphology

Organism: Mus musculus
Source: Mouse Genome Informatics, Mammalian Phenotype annotations of single-gene genotypes

any structural anomaly of the rounded portion of the malleus articulating with the body of the incus

Genes whose perturbation gives this phenotype (2):
- Lpy: Lpy/Lpy<+> PMID:20057387
- Scube3 (signal peptide, CUB domain, EGF-like 3): Scube3<m1Mhda>/Scube3<m1Mhda> PMID:27815347

Identifier: MP:0010325
Synonyms: abnormal caput mallei morphology; abnormal head of malleus morphology
Parent terms: is a abnormal malleus morphology
